Organism: Homo sapiens
Source: ChEA3 tissue library, prostate
Content: genes co-expressed with the factor in samples of this tissue

Co-expressed genes (300):
SALL3, ZBTB7C, NDRG4, WFDC6, ACE2, VSIG1, GCNT3, USP31, TIAM1, MACC1, ITGB8, EGR4, GAREM1, GPRC5B, ARHGAP23, NTN4, SGPP2, OTUD4, SLC12A6, GALNT5, DHH, MAST4, EPPIN-WFDC6, CEACAM1, SMAD3,
NOCT, ANKRD22, CYP4F11, TACSTD2, DCAF8L2, EDN1, PHF24, DENND2C, ZSWIM6, PRND, GPRC5A, PPP4R4, SMCO2, BOD1L2, CLDN1, SKIDA1, WIPF3, DDX4, LYST, RNF17, HSPD1P21, AKAP4, NR5A1, GATA4, OOSP2,
MAGEB1, CST9L, SERPINA5, ETS2, FGD6, KLF5, FOXQ1, GRHL1, DEFB119, SYCN, PRM2, PRM1, FATE1, DEFB123, INPP1, TKTL1, TRPC5OS, HSF5, H2BC1, KIAA1210, IRGC, SOX7, SSTR3, SUSD3, HRH1,
H2AC1, GTF2IRD1, DPEP1, FTLP3, HSD17B3, C3orf52, FHIP1A, AC091493.1, LAYN, RASAL2, ACTL7B, PAK6, SERTAD2, SLC5A10, RTL9, TPST2, CHD7, MRO, NXF3, PAPOLG, TKTL2, H2BC2P, IRAK2, CLIC6, DTX4,
ENTPD7, SDR42E1, NR1D1, MMD2, CLEC12B, TBC1D27P, PLEKHG6, WFDC2, APOA1, BACH2, TMEM229A, VGLL1, MTRNR2L12, TBX22, RP1-102E24.1, GGT6, LIPH, ITGA2, NCCRP1, SMCP, HDGFL1, APOBEC3D, PPTC7, TJP2, NCOA3,
MGAT3, NAV2, ERLN, SLC20A2, BMP2, TNFRSF21, ILDR2, ABLIM1, CD55, FBXW10, KRT18P62, RP11-640B6.1, RASGRP3, CYP4F3, MTRNR2L8, SH3RF2, ZNF486, SPATA8, CXCL17, GABRP, RP11-314N13.10, SLK, H3-4, CELP, SNX33P1,
DMRT1, GCNT4, MXD1, GADD45A, GCLM, APOBEC3A, KLK10, RPL3P7, SH3TC2, SWAP70, CTD-3092A11.1, RP11-1099M24.7, RND1, RP11-473P24.2, ANKLE2, HIVEP2, SLC14A1, ETV6, EPHX3, CEACAM6, BRWD3, L3MBTL4, MDN1, ARHGAP21, ENTHD1,
ZNF99, LRP8, CYP2B7P, IL6STP1, ZNRF4, RP11-385D13.1, AC037459.4, RP11-444E17.6, PSTPIP2, HLA-DOB, WAPL, PLIN2, TPMTP1, CLCF1, MAP3K8, RP11-302B13.5, ELF1, KRT23, RPL7P25, DCAF12L1, PNRC2P1, TMPRSS4, RIPK3, ADGRF1, NEK8,
TUBA3C, RPL21P12, AQP4, EIF1AXP2, CXCL16, MTND6P2, HOXD10, DRAM1, PLXNC1, MYO5B, KRT18P64, IL15RA, SYNJ2, CH507-42P11.1, MUC4, TRAF3IP2, ACTL9, ZNF736P8Y, RP11-1217F2.9, AC097533.1, RP11-385M4.3, KRTAP3-1, RP11-1094M14.7, BEND7, SUPT20HL2,
KIAA1217, WHAMM, ZNF597, AC114812.10, DHRS9, AKR1C1, H4C6, NCOA7, CEACAM5, PRKCE, NDUFB4P11, UGCG, ELF3, NOP56P3, RNASE7, FOXO1, RSL24D1P1, KPNA7, MPZL2, ARHGAP26, CHST3, U91328.2, RPL7AP14, C16orf82, MYZAP,
PGM2L1, DST, FTH1P21, RPL37P2, ATP2B4, TENT4A, NPM1P34, CLCA4, PRDM1, RHOQP2, TUBBP2, ELF4, DUXA, B3GNT3, MAPK6P3, ABC13-47656900H15.1, NIFKP4, CCNL1, RP11-157G21.2, SLC52A3, FBXW10B, HOXD11, FAM236A, AC069513.1, TBXA2R,
RP5-862P8.2, NIPAL1, ANKK1, SLC38A6, ZNF600, PSG3, LIPM, DUOX2, CTC-441N14.4, SRGAP1, GPR12, CH17-125A10.1, TLE4, MR1, TASL, MET, ZNF516, TMPRSS11A, RPL17P11, PAICSP4, ANO6, RAD51AP2, NPAS4, RAPGEFL1, FOXI2

Transcription factor: NR6A1 (nuclear receptor subfamily 6 group A member 1)
